pyrroline-2-carboxylate reductase activity
Xenopus laevis, Gene Ontology annotations

Catalysis of the reaction: L-proline + NAD(P)+ = 1-pyrroline-2-carboxylate + NAD(P)H + H+.

Identifier: GO:0050241
Parent terms: is a oxidoreductase activity, acting on the CH-NH group of donors, NAD or NADP as acceptor
Aspect: molecular function
Evidence codes: IEA electronic annotation

Genes annotated directly (2):
- crym.S (crystallin mu S homeolog): enables, IEA
- crym.L (crystallin mu L homeolog): enables, IEA
